GO term: regulation of Rho protein signal transduction
Species: Candida tropicalis MYA-3404
Database: Gene Ontology annotations
Description: Any process that modulates the frequency, rate or extent of Rho protein signal transduction.
Identifier: GO:0035023
Parent terms: is a regulation of small GTPase mediated signal transduction
Regulates: regulates Rho protein signal transduction
Child terms with annotated genes: negative regulation of Rho protein signal transduction (1)
Aspect: biological process
Evidence codes: IEA electronic annotation

Genes annotated directly: acts upstream of or within, IEA (6):
- CDC24 (Rho family guanine nucleotide exchange factor)
- CTRG_01693 (uncharacterized protein)
- CTRG_04925 (uncharacterized protein)
- CTRG_05122 (uncharacterized protein)
- ROM2 (Rho family guanine nucleotide exchange factor)
- TUS1 (Rho family guanine nucleotide exchange factor)

Further genes annotated to more specific terms (1):
- LRG1 (Lrg1p)
